# EIF2AK3 (eukaryotic translation initiation factor 2 alpha kinase 3)

Organism: Homo sapiens
Source: KEA3, GTEx.coexp library
Content: genes co-expressed with the kinase across GTEx samples

Co-expressed genes (300):
AKR7A3, ALDH18A1, ALG2, ALG5, AMY2A, AMY2B, ANAPC5, ANXA4, APPL1, AQP12A, AQP12B, AQP8, ARCN1, ARFGAP3, ARFIP2, ARHGEF38, ARMCX5, ARPIN, ARSD, ARSL, AZIN1, BCAT1, BET1L, BHLHA15, BICDL2,
BNIP3, CCDC186, CCNC, CCNG1, CDRT15P3, CEL, CELA2A, CELA2B, CELA3A, CELA3B, CELP, CENPC, CFTR, CHST4, CLPS, CLPSL2, CMTM8, COG3, COMTD1, COPB1, COPB2, COPG1, COPZ1, CPA1, CPA2,
CPB1, CRACR2B, CREB3L1, CTRB1, CTRB2, CTRC, CTRL, CUZD1, DAP, DDOST, DENND4A, DNAJB9, DNAJC1, DNAJC3, DUSP4, EDEM1, EDEM3, EEF1AKMT3, EEF1B2, EGF, EIF2A, EIF2S3, EIF3D, EIF3M, EIF4EBP1,
ELAPOR1, EPB41L4B, ERICH5, ERN1, ERO1B, ERP27, ERP44, FAM174B, FAM24B, FAM3B, FBXL8, FBXW12, FICD, FIRRE, FKBP11, FNDC3A, FOXA2, FOXA3, FSCN2, GAS5, GCG, GDI2, GFPT1, GGA2, GLP1R,
GMPPA, GMPPB, GNL3, GNMT, GORASP2, GP2, GPR119, GPR150, GUCA1C, HDLBP, HERPUD1, HM13, HOMER2, HSD17B8, IFRD1, IL22RA1, ILDR1, INS, INSR, INTS10, JTB, KCNK16, KCTD14, KIRREL2, KLK1,
KRT18, KRTCAP3, KSR1, LGR4, LHFPL5, LINC00339, LINC01237, LINC01238, LINC01829, LINC02532, LMAN1, LMF2, LNX2, LRRC59, LSM8, LSR, MAGT1, MAP3K21, MFN1, MIR17HG, MIR200CHG, MNX1, MNX1-AS1, MNX1-AS2, MOGS,
MYDGF, MYO5C, N4BP2, NAA16, NEURL3, NMD3, NOA1, NOB1, NONO, NOP58, NOPCHAP1, NR5A2, NUCB2, NUS1, OCLM, ODR4, OR10G4, OR4D5, OR6M1, OR6T1, OSBP, P4HB, PABPC4, PACSIN2, PAFAH2,
PDCD2, PDCD4, PDIA2, PDIA6, PDX1, PGCKA1, PGM3, PIGM, PIKFYVE, PKHD1, PLA2G1B, PLPP5, PLPP6, PMM2, PNLIP, PNLIPRP1, POLR1D, PPP2R2D, PRDX4, PRR15L, PRRC1, PRSS1, PRSS16, PRSS3, PSMD6,
PTF1A, PYCR1, RABGGTB, RASEF, RASSF6, RBIS, RBPJL, REG1A, RFC1, RHOXF1P1, RNF186, RPH3AL, RPL36AL, RRBP1, SCFD1, SCTR, SEC23B, SEC24A, SEC31A, SEC61A1, SEC61B, SEC63, SEL1L, SELENOS, SERP1,
SERPINI2, SH3YL1, SIDT2, SLC10A7, SLC16A12, SLC25A45, SLC30A2, SLC30A5, SLC30A7, SLC30A8, SLC33A1, SLC35E1, SLC38A10, SLC38A5, SLC39A5, SLC39A7, SLC39A9, SLC43A1, SLC50A1, SMC5, SMPDL3B, SND1, SNHG8, SPCS3, SPINK1,
SRP54, SRP72, SRPRA, SRPRB, SSR1, SSR2, SSR3, SSR4, STT3A, SURF4, SYCN, SYNGR2, SYVN1, TAF1D, TAS2R41, TBC1D30, TC2N, TECPR1, TIFA, TIMCC, TM7SF3, TM9SF1, TM9SF2, TMED10, TMED11P,
TMED2, TMED3, TMED6, TMED9, TMEM131L, TMEM214, TMEM258, TMEM39A, TMEM97, TPST2, TRIM5, TRPV6, TTC17, TXNDC11, UBA5, UBXN4, UFL1, VAV2, WDR91, XBP1, XPNPEP1, ZBTB42, ZFAND1, ZNF33B, ZNF852
